# T-cell chronic lymphocytic leukemia cell

Organism: Mus musculus
Source: TISSUES (Jensen lab), knowledge channel; confidence from 1 to 5
Aspect: BrendaTissueOBO

2-5% of all chronic lymphoproliferative disorders in the West, and 5-6% in the Chinese population. Large granular lymphocytes (LGLs) with the nucleus of a small lymphocyte but abundant cytoplasm and fine or coarse azurophilic granules; ultrastructural examination may reveal characteristic parallel tubular arrays; the LGLs are often >2x109/L.

Genes annotated directly (2):
- Uhrf2 (ubiquitin-like, containing PHD and RING finger domains 2): confidence 4, UniProtKB-RC
- Plxnb2 (plexin B2): confidence 4, UniProtKB-RC

Identifier: BTO:0003505
Parent terms: is a chronic lymphocytic leukemia cell
